negative regulation of sodium ion transmembrane transport (GO:1902306)
Homo sapiens, miEAA, GO Annotations indirect mature

microRNAs (38):
- hsa-let-7a-5p
- hsa-miR-1296-5p
- hsa-miR-1827
- hsa-miR-185-5p
- hsa-miR-190a-3p
- hsa-miR-1910-3p
- hsa-miR-205-3p
- hsa-miR-24-3p
- hsa-miR-2467-3p
- hsa-miR-30a-5p
- hsa-miR-30c-5p
- hsa-miR-3160-3p
- hsa-miR-335-5p
- hsa-miR-3612
- hsa-miR-376c-3p
- hsa-miR-377-5p
- hsa-miR-3924
- hsa-miR-423-5p
- hsa-miR-4257
- hsa-miR-4487
- hsa-miR-4695-5p
- hsa-miR-4710
- hsa-miR-4786-3p
- hsa-miR-484
- hsa-miR-5011-5p
- hsa-miR-5186
- hsa-miR-558
- hsa-miR-6086
- hsa-miR-650
- hsa-miR-6504-3p
- hsa-miR-6511a-5p
- hsa-miR-656-3p
- hsa-miR-665
- hsa-miR-6807-5p
- hsa-miR-7-5p
- hsa-miR-7843-3p
- hsa-miR-7855-5p
- hsa-miR-93-3p
